Pancreatic cancer
Homo sapiens, miEAA, MNDR precursor

microRNAs (452):
hsa-let-7a-1, hsa-let-7a-2, hsa-let-7a-3, hsa-let-7b, hsa-let-7c, hsa-let-7d, hsa-let-7e, hsa-let-7f-1, hsa-let-7f-2, hsa-let-7g, hsa-let-7i, hsa-mir-1-1, hsa-mir-1-2, hsa-mir-100, hsa-mir-101-1, hsa-mir-101-2, hsa-mir-103a-1, hsa-mir-103a-2, hsa-mir-103b-1, hsa-mir-103b-2, hsa-mir-105-1, hsa-mir-105-2, hsa-mir-106a, hsa-mir-106b, hsa-mir-107,
hsa-mir-10a, hsa-mir-10b, hsa-mir-1178, hsa-mir-1181, hsa-mir-1207, hsa-mir-122, hsa-mir-1224, hsa-mir-1227, hsa-mir-1228, hsa-mir-1229, hsa-mir-1233-1, hsa-mir-1233-2, hsa-mir-1234, hsa-mir-124-1, hsa-mir-124-2, hsa-mir-124-3, hsa-mir-1245b, hsa-mir-1247, hsa-mir-1249, hsa-mir-125a, hsa-mir-125b-1, hsa-mir-125b-2, hsa-mir-126, hsa-mir-1266, hsa-mir-127,
hsa-mir-1271, hsa-mir-1273c, hsa-mir-128-1, hsa-mir-128-2, hsa-mir-1285-1, hsa-mir-1285-2, hsa-mir-1286, hsa-mir-129-1, hsa-mir-129-2, hsa-mir-1296, hsa-mir-1297, hsa-mir-1299, hsa-mir-1301, hsa-mir-1302-1, hsa-mir-1302-2, hsa-mir-1302-3, hsa-mir-1302-4, hsa-mir-1302-5, hsa-mir-1302-6, hsa-mir-1302-7, hsa-mir-1302-8, hsa-mir-130a, hsa-mir-130b, hsa-mir-132, hsa-mir-1322,
hsa-mir-1323, hsa-mir-133a-1, hsa-mir-133a-2, hsa-mir-133b, hsa-mir-134, hsa-mir-135a-1, hsa-mir-135a-2, hsa-mir-135b, hsa-mir-136, hsa-mir-137, hsa-mir-138-1, hsa-mir-138-2, hsa-mir-139, hsa-mir-140, hsa-mir-141, hsa-mir-142, hsa-mir-143, hsa-mir-144, hsa-mir-145, hsa-mir-146a, hsa-mir-146b, hsa-mir-148a, hsa-mir-148b, hsa-mir-149, hsa-mir-150,
hsa-mir-151a, hsa-mir-151b, hsa-mir-152, hsa-mir-153-1, hsa-mir-153-2, hsa-mir-154, hsa-mir-155, hsa-mir-15a, hsa-mir-15b, hsa-mir-16-1, hsa-mir-16-2, hsa-mir-17, hsa-mir-181a-1, hsa-mir-181a-2, hsa-mir-181b-1, hsa-mir-181b-2, hsa-mir-181c, hsa-mir-181d, hsa-mir-182, hsa-mir-1827, hsa-mir-183, hsa-mir-184, hsa-mir-185, hsa-mir-186, hsa-mir-187,
hsa-mir-188, hsa-mir-18a, hsa-mir-18b, hsa-mir-1909, hsa-mir-191, hsa-mir-1915, hsa-mir-192, hsa-mir-193a, hsa-mir-193b, hsa-mir-194-1, hsa-mir-194-2, hsa-mir-195, hsa-mir-196a-1, hsa-mir-196b, hsa-mir-197, hsa-mir-198, hsa-mir-199a-1, hsa-mir-199a-2, hsa-mir-199b, hsa-mir-19a, hsa-mir-19b-1, hsa-mir-19b-2, hsa-mir-200a, hsa-mir-200b, hsa-mir-200c,
hsa-mir-202, hsa-mir-203a, hsa-mir-204, hsa-mir-205, hsa-mir-206, hsa-mir-208a, hsa-mir-208b, hsa-mir-20a, hsa-mir-20b, hsa-mir-21, hsa-mir-210, hsa-mir-211, hsa-mir-2110, hsa-mir-212, hsa-mir-214, hsa-mir-215, hsa-mir-216a, hsa-mir-216b, hsa-mir-217, hsa-mir-218-1, hsa-mir-218-2, hsa-mir-219a-1, hsa-mir-219a-2, hsa-mir-22, hsa-mir-221,
hsa-mir-222, hsa-mir-223, hsa-mir-224, hsa-mir-2355, hsa-mir-23a, hsa-mir-23b, hsa-mir-24-1, hsa-mir-24-2, hsa-mir-25, hsa-mir-26a-1, hsa-mir-26a-2, hsa-mir-26b, hsa-mir-27a, hsa-mir-27b, hsa-mir-28, hsa-mir-296, hsa-mir-299, hsa-mir-29a, hsa-mir-29b-1, hsa-mir-29b-2, hsa-mir-29c, hsa-mir-300, hsa-mir-301a, hsa-mir-301b, hsa-mir-302a,
hsa-mir-302b, hsa-mir-302c, hsa-mir-302d, hsa-mir-302e, hsa-mir-30a, hsa-mir-30b, hsa-mir-30c-1, hsa-mir-30c-2, hsa-mir-30d, hsa-mir-30e, hsa-mir-31, hsa-mir-3130-1, hsa-mir-3130-2, hsa-mir-3148, hsa-mir-3151, hsa-mir-3179-1, hsa-mir-3179-2, hsa-mir-3179-3, hsa-mir-3186, hsa-mir-3196, hsa-mir-32, hsa-mir-320a, hsa-mir-320b-1, hsa-mir-320b-2, hsa-mir-320c-1,
hsa-mir-320c-2, hsa-mir-320d-1, hsa-mir-320d-2, hsa-mir-323b, hsa-mir-324, hsa-mir-325, hsa-mir-326, hsa-mir-328, hsa-mir-329-1, hsa-mir-329-2, hsa-mir-330, hsa-mir-331, hsa-mir-335, hsa-mir-337, hsa-mir-338, hsa-mir-339, hsa-mir-33a, hsa-mir-33b, hsa-mir-340, hsa-mir-342, hsa-mir-345, hsa-mir-346, hsa-mir-34a, hsa-mir-34b, hsa-mir-34c,
hsa-mir-361, hsa-mir-362, hsa-mir-363, hsa-mir-365a, hsa-mir-365b, hsa-mir-367, hsa-mir-369, hsa-mir-370, hsa-mir-372, hsa-mir-373, hsa-mir-374a, hsa-mir-374b, hsa-mir-375, hsa-mir-376a-1, hsa-mir-376a-2, hsa-mir-376b, hsa-mir-376c, hsa-mir-377, hsa-mir-378a, hsa-mir-378b, hsa-mir-378d-1, hsa-mir-378d-2, hsa-mir-378e, hsa-mir-378f, hsa-mir-378g,
hsa-mir-378i, hsa-mir-379, hsa-mir-380, hsa-mir-381, hsa-mir-382, hsa-mir-383, hsa-mir-384, hsa-mir-3940, hsa-mir-409, hsa-mir-410, hsa-mir-411, hsa-mir-422a, hsa-mir-423, hsa-mir-424, hsa-mir-425, hsa-mir-429, hsa-mir-431, hsa-mir-432, hsa-mir-433, hsa-mir-449a, hsa-mir-449b, hsa-mir-449c, hsa-mir-450a-1, hsa-mir-450a-2, hsa-mir-450b,
hsa-mir-451a, hsa-mir-452, hsa-mir-454, hsa-mir-455, hsa-mir-483, hsa-mir-485, hsa-mir-486-1, hsa-mir-487a, hsa-mir-487b, hsa-mir-488, hsa-mir-489, hsa-mir-490, hsa-mir-491, hsa-mir-493, hsa-mir-494, hsa-mir-495, hsa-mir-497, hsa-mir-498, hsa-mir-499a, hsa-mir-499b, hsa-mir-500a, hsa-mir-500b, hsa-mir-501, hsa-mir-502, hsa-mir-503,
hsa-mir-504, hsa-mir-505, hsa-mir-506, hsa-mir-508, hsa-mir-509-1, hsa-mir-509-2, hsa-mir-509-3, hsa-mir-510, hsa-mir-512-1, hsa-mir-512-2, hsa-mir-513a-1, hsa-mir-513a-2, hsa-mir-513b, hsa-mir-513c, hsa-mir-514a-1, hsa-mir-514a-2, hsa-mir-514a-3, hsa-mir-515-1, hsa-mir-515-2, hsa-mir-516a-1, hsa-mir-516a-2, hsa-mir-516b-1, hsa-mir-516b-2, hsa-mir-517a, hsa-mir-517c,
hsa-mir-518a-1, hsa-mir-518a-2, hsa-mir-518c, hsa-mir-518e, hsa-mir-518f, hsa-mir-519a-1, hsa-mir-519a-2, hsa-mir-519b, hsa-mir-519c, hsa-mir-519d, hsa-mir-519e, hsa-mir-520a, hsa-mir-520b, hsa-mir-520c, hsa-mir-520d, hsa-mir-520e, hsa-mir-520f, hsa-mir-520g, hsa-mir-520h, hsa-mir-521-1, hsa-mir-521-2, hsa-mir-522, hsa-mir-523, hsa-mir-524, hsa-mir-525,
hsa-mir-526a-1, hsa-mir-526a-2, hsa-mir-526b, hsa-mir-527, hsa-mir-532, hsa-mir-539, hsa-mir-542, hsa-mir-548a-1, hsa-mir-548a-2, hsa-mir-548a-3, hsa-mir-548b, hsa-mir-548c, hsa-mir-548d-1, hsa-mir-548d-2, hsa-mir-550a-1, hsa-mir-550a-2, hsa-mir-550a-3, hsa-mir-550b-1, hsa-mir-550b-2, hsa-mir-561, hsa-mir-570, hsa-mir-574, hsa-mir-584, hsa-mir-590, hsa-mir-593,
hsa-mir-596, hsa-mir-598, hsa-mir-599, hsa-mir-603, hsa-mir-605, hsa-mir-613, hsa-mir-615, hsa-mir-616, hsa-mir-617, hsa-mir-624, hsa-mir-625, hsa-mir-629, hsa-mir-630, hsa-mir-633, hsa-mir-642a, hsa-mir-642b, hsa-mir-646, hsa-mir-652, hsa-mir-655, hsa-mir-659, hsa-mir-660, hsa-mir-663b, hsa-mir-668, hsa-mir-671, hsa-mir-675,
hsa-mir-7-1, hsa-mir-7-2, hsa-mir-7-3, hsa-mir-744, hsa-mir-758, hsa-mir-766, hsa-mir-767, hsa-mir-873, hsa-mir-874, hsa-mir-885, hsa-mir-9-1, hsa-mir-9-2, hsa-mir-9-3, hsa-mir-92a-1, hsa-mir-92a-2, hsa-mir-92b, hsa-mir-93, hsa-mir-938, hsa-mir-941-1, hsa-mir-941-3, hsa-mir-941-4, hsa-mir-942, hsa-mir-95, hsa-mir-96, hsa-mir-98,
hsa-mir-99a, hsa-mir-99b
